# negative regulation of epithelial cell differentiation

Organism: Sus scrofa
Source: Gene Ontology annotations
Aspect: biological process
Evidence codes: IEA electronic annotation

Any process that stops, prevents, or reduces the frequency, rate or extent of epithelial cell differentiation.

Genes annotated directly (3):
- DLL1 (delta like canonical Notch ligand 1): involved in, IEA
- KRT15 (keratin 15): involved in, IEA
- OSR1 (odd-skipped related transcription factor 1): involved in, IEA

Further genes annotated to more specific terms (17):
- SPRY1 (sprouty RTK signaling antagonist 1)
- MSX1 (msh homeobox 1)
- SPRY2 (sprouty RTK signaling antagonist 2)
- STAT1 (signal transducer and activator of transcription 1)
- S1PR3 (sphingosine-1-phosphate receptor 3)
- GDF3 (growth differentiation factor 3)
- VEGFA (vascular endothelial growth factor A)
- ZNF800 (zinc finger protein 800)
- ZEB1 (zinc finger E-box binding homeobox 1)
- EXTL3 (exostosin like glycosyltransferase 3)
- FOXJ2 (forkhead box J2)
- FOXE3 (forkhead box E3)
- MMP9 (matrix metallopeptidase 9)
- SPRED2 (sprouty related EVH1 domain containing 2)
- SHOC2 (SHOC2 leucine rich repeat scaffold protein)
- SPRED1 (sprouty related EVH1 domain containing 1)
- JAG1 (jagged canonical Notch ligand 1)

Identifier: GO:0030857
Synonyms: down regulation of epithelial cell differentiation; down-regulation of epithelial cell differentiation; downregulation of epithelial cell differentiation
Parent terms: is a regulation of epithelial cell differentiation; is a negative regulation of cell differentiation
Regulates: negatively regulates epithelial cell differentiation
Child terms with annotated genes: inhibition of neuroepithelial cell differentiation (1); negative regulation of endothelial cell differentiation (5); negative regulation of epidermal cell differentiation (4); negative regulation of lens fiber cell differentiation (5); negative regulation of epithelial cell differentiation involved in kidney development (3); negative regulation of enteroendocrine cell differentiation (1)
